GO term: tRNA-type intron splice site recognition and cleavage
Species: Caenorhabditis elegans
Database: Gene Ontology annotations
Description: RNA processing that begins when the tertiary structure of a tRNA type intron is recognized, and ends when the endonucleolytic cleavage of the RNA at both the 5' and 3' splice sites occurs.
Identifier: GO:0000379
Parent terms: is a RNA processing; part of tRNA splicing, via endonucleolytic cleavage and ligation
Aspect: biological process
Evidence codes: IBA biological aspect of ancestor

Genes annotated directly (2):
- tsen-2 (tRNA-intron lyase): involved in, IBA
- tsen-54 (tRNA-splicing endonuclease subunit Sen54 N-terminal domain-containing protein): involved in, IBA
